# COLO741_SKIN

Organism: Homo sapiens
Source: Harmonizome dataset CCLE Cell Line Proteomics
Set type: cell line
Association: gene-cell line associations by differential expression of genes across cell lines
Measurement: protein expression by mass spectrometry

Melanoma cell line (Cancer Cell Line Encyclopedia)

Genes (317):
PMF1 RAPSN HID1 TMEM9B PACC1 CES1 LANCL2 ERCC8 FGF2 ZWINT DNMT3B LIMS1 ARMCX2 DYM PLCB4 KMT5A COL1A1 UFC1 POLR3F CMTM6 HPDL KRT85 TMEM238 HPGD TERF1
RAB11FIP2 DSCC1 PELI2 TPD52L1 RHOBTB3 GTPBP2 ABHD17C MED7 H1-0 TOMM40L SCRN2 WDR20 SUCO EMC8 AKR1C2 CYB5R3 PSD3 PLRG1 ZNF532 OCIAD1 UBAP1 BAX SMARCC1 LIAS FRRS1
ZNF282 LRRC8C PLEKHA2 RCCD1 RPS6KA1 MAP4 CALCOCO2 ANXA8 FAM50B SLC39A6 UBE3A RNF167 NOTCH3 RC3H2 TDG LAMA1 POP1 CRTC3 TSLIG3B PUM1 SERPINB9 HK1 H1-2 TMBIM6 GFPT1
IFT56 CNTN1 SCCPDH WNK1 NECTIN4 ATG16L1 HEATR5A LSP1 CRYZL1 CSE1L RASSF5 MALT1 PPIP5K1 GPN2 MST1R FDFT1 TPM3 USP7 HLA-DRB1 KMO RAB3B BLOC1S3 NDUFS4 HDAC5 STX4
NACA4P IBTK HAUS6 TSPAN6 STEAP4 ATP5MC2 C8orf82 PSMB5 TCEAL4 PWP2 PPIC ZFAND1 NABP2 AAGAB SH3PXD2A NEK1 MTRFR ARAP1 NACC1 PATZ1 GNPTG ALDOA MPHOSPH6 MTRES1 XAB2
CDS2 SLC38A2 RFTN1 ZRANB2 ACSL1 TDP1 SCN11A NUP43 CCDC106 TMEM51 STEEP1 SERPINA1 RNF14 SEC24C ATXN7L1 UBTD2 GATAD1 RAB18 ZER1 TFCP2 COQ7 TOR1AIP1 PUF60 SETDB2 SNRPB
IFRD2 C6orf132 SIRT1 COL4A1 MBIP FER PHPT1 BCKDHB MTMR6 TXNRD2 CRIPT GOT1 AASDHPPT UBE2K ALYREF SYNJ1 MEAK7 PPP1R9B PPME1 CCDC86 GNPAT U2AF2 KLRG2 MVK TP53BP1
TAF12 NIPBL MTIF2 DNAH9 PHF23 SERPINB8 POLR1H EIF5B CTDSPL CWC27 SMYD3 SMARCA1 YWHAE DDX4 AKAP11 NDUFAF5 ASCC2 UBA6 PVR HSPH1 NOPCHAP1 MESD NCOA3 COXFA4L3 NUDT3
PICALM BCLAF3 USP42 SLC16A3 APOD EHMT2 DDX20 CAMSAP2 RPL17 SDF2 SORL1 FAM171A2 CLCN2 IGF2BP2 MAP2 VPS13B F13A1 FBXO22 LZTS2 APOL1 METAP1D PRRC1 ANTXR2 AKAP12 EDRF1
PSMC5 PRMT3 PALS1 H2AZ2 MRI1 CCDC25 ZBTB2 POLR2A ZNF552 PRPSAP2 SURF2 NUDCD1 SLC2A6 NDFIP1 ATL2 RPS6KB2 MIS18BP1 DDB1 HNRNPD BIRC6 FAM3A CZIB ELMO2 GIPC1 SLC27A3
SF3A1 ZMYND8 SDCBP PNPT1 MYSM1 LAMC2 FSTL1 MTMR9 ETFDH BUB1 TJP3 APBB2 GABARAPL1 MAP1S EMD STX5 HPCAL4 JADE2 TRIT1 NEMF BLTP3A RTN2 CFAP100 ARMC10 PAWR
ALB POLR3H PDRG1 SERPINA3 ZC3H15 NEURL4 PMF1-BGLAP MYH10 COPB2 EHMT1 KHDRBS1 ARSD CTDP1 CARHSP1 MAP7D2 CALD1 NR3C1 IDH3A PAPOLA MLLT1 SART1 PPP1R8 DHRS7B MT1G KRT75
DAB2IP APC EHBP1L1 DNAJC2 HSD17B4 INPP5B PPP4R3A TUFM PARP9 TMX1 CHAMP1 BCKDK TULP3 ACAT1 MCM4 ANO10 CSTB

Link: https://depmap.org/portal/cell_line/COLO741_SKIN
